GO term: prepulse inhibition
Species: Mus musculus
Database: Gene Ontology annotations
Description: The process in which a startle magnitude is reduced when the startling stimulus is preceded by a low-intensity prepulse.
Identifier: GO:0060134
Synonyms: pre-pulse inhibition
Parent terms: is a negative regulation of response to external stimulus; part of startle response
Aspect: biological process
Evidence codes: IEA electronic annotation; IGI genetic interaction; IMP mutant phenotype; ISO sequence orthology

Genes annotated directly (16):
- Adora2a (adenosine A2a receptor): involved in, ISO; IEA
- Dvl1 (dishevelled segment polarity protein 1): acts upstream of or within, IMP PMID:9298901
- Nrxn1 (neurexin I): involved in, IMP PMID:19822762
- Grin3a (glutamate receptor ionotropic, NMDA3A): acts upstream of or within, IMP PMID:15866554
- Aph1b (aph1 homolog B, gamma secretase subunit): acts upstream of or within, IGI with Aph1c (occurs in brain) PMID:18626010
- Pten (phosphatase and tensin homolog): involved in, IMP PMID:16675393; IMP PMID:19208814
- Fabp7 (fatty acid binding protein 7, brain): acts upstream of or within, IMP PMID:18001149
- Chd8 (chromodomain helicase DNA binding protein 8): acts upstream of or within, IMP PMID:27602517
- Drd2 (dopamine receptor D2): acts upstream of or within, IMP PMID:10341260; IMP PMID:12417685; IMP PMID:17712281; IMP PMID:12476322
- Grid2 (glutamate receptor, ionotropic, delta 2): acts upstream of or within, IMP PMID:11488959
- Mdga1 (MAM domain containing glycosylphosphatidylinositol anchor 1): acts upstream of or within, IMP (occurs in corpus striatum) PMID:31812551; IMP (occurs in hippocampus) PMID:31812551; IMP (occurs in frontal cortex) PMID:31812551
- Ctnna2 (catenin alpha 2): involved in, IMP PMID:12089526
- Slc6a3 (solute carrier family 6 (neurotransmitter transporter, dopamine), member 3): acts upstream of or within, IMP PMID:11150348
- Aph1c (aph1 homolog C, gamma secretase subunit): acts upstream of or within, IGI with Aph1b (occurs in brain) PMID:18626010
- Grin1 (glutamate receptor, ionotropic, NMDA1 (zeta 1)): acts upstream of or within, IMP PMID:15265649
- Bace1 (beta-site APP cleaving enzyme 1): involved in, ISO; IEA

Genes annotated directly: involved in, ISO (5):
Cntnap2, Dbn1, Drd3, Drd4, Nlgn3

Shown not to apply (3):
- Drd1 (dopamine receptor D1): acts upstream of or within, IMP PMID:12417685; IMP PMID:17324452; IMP PMID:17712281
- Drd2 : acts upstream of or within, IMP PMID:17324452
- Ucn (urocortin): involved in, IMP PMID:12192058
